GO term: negative regulation of eye pigmentation
Species: Mus musculus
Database: Gene Ontology annotations
Description: Any process that stops, prevents, or reduces the frequency, rate or extent of establishment of a pattern of pigment in the eye of an organism.
Identifier: GO:0048074
Synonyms: down regulation of eye pigmentation; down-regulation of eye pigmentation; downregulation of eye pigmentation
Parent terms: is a regulation of eye pigmentation; is a negative regulation of developmental pigmentation
Regulates: negatively regulates eye pigmentation
Aspect: biological process
Evidence codes: IMP mutant phenotype

Genes annotated directly (1):
- Ihh (Indian hedgehog): acts upstream of or within, IMP PMID:17464332
